microRNA set: HIGD1A
Species: Homo sapiens
Database: miEAA, NPInter mature

microRNAs (62):
- hsa-miR-34b-3p
- hsa-miR-637
- hsa-miR-181d-5p
- hsa-miR-3123
- hsa-miR-616-3p
- hsa-miR-374b-3p
- hsa-miR-448
- hsa-miR-1911-3p
- hsa-miR-542-3p
- hsa-miR-596
- hsa-miR-1184
- hsa-miR-30a-3p
- hsa-miR-548a-3p
- hsa-miR-491-3p
- hsa-miR-3138
- hsa-miR-183-3p
- hsa-miR-376b-3p
- hsa-miR-628-3p
- hsa-miR-586
- hsa-miR-30e-3p
- hsa-miR-212-3p
- hsa-miR-548f-3p
- hsa-miR-20a-3p
- hsa-miR-4268
- hsa-miR-556-3p
- hsa-miR-646
- hsa-miR-545-3p
- hsa-miR-519c-3p
- hsa-miR-4277
- hsa-miR-590-3p
- hsa-miR-374a-3p
- hsa-miR-4282
- hsa-miR-3148
- hsa-miR-340-3p
- hsa-miR-33a-3p
- hsa-miR-3194-5p
- hsa-miR-671-3p
- hsa-miR-16-2-3p
- hsa-miR-21-3p
- hsa-miR-1301-3p
- hsa-miR-1305
- hsa-miR-195-3p
- hsa-miR-181a-3p
- hsa-miR-30d-3p
- hsa-miR-519a-3p
- hsa-miR-1261
- hsa-miR-124-3p
- hsa-miR-373-3p
- hsa-miR-4267
- hsa-miR-409-5p
- hsa-miR-548g-3p
- hsa-miR-641
- hsa-miR-2276-3p
- hsa-miR-3117-3p
- hsa-miR-424-3p
- hsa-miR-181b-5p
- hsa-miR-3065-3p
- hsa-miR-519b-3p
- hsa-miR-181c-3p
- hsa-miR-4270
- hsa-miR-376a-3p
- hsa-miR-3121-3p
